Organism: Homo sapiens
Source: DGIdb

Targets (6):
- ADAMTSL4-AS1 (ADAMTSL4 antisense RNA 1): inhibitor; ChEMBL
- BCL2 (BCL2 apoptosis regulator): inhibitor; ChEMBL
- BCL2A1 (BCL2 related protein A1): inhibitor; ChEMBL
- BCL2L1 (BCL2 like 1): inhibitor; ChEMBL
- BCL2L10 (BCL2 like 10): inhibitor; ChEMBL
- BCL2L2 (BCL2 like 2): inhibitor; ChEMBL

Compound: OBATOCLAX MESYLATE
